# Gastric Cancer, Intestinal

Organism: Homo sapiens
Source: Harmonizome dataset DisGeNET Gene-Disease Associations
Set type: disease
Association: gene-disease associations curated from genetic association studies
Measurement: genetic association by data aggregation from genome-wide association and other genetic association studies

Genes (33):
- SLCO6A1 (solute carrier organic anion transporter family member 6A1)
- CIB1 (calcium and integrin binding 1)
- SLC12A9 (solute carrier family 12 member 9)
- IL32 (interleukin 32)
- ARHGAP24 (Rho GTPase activating protein 24)
- IFNA13 (interferon alpha 13)
- PPIG (peptidylprolyl isomerase G)
- GAST (gastrin)
- HPGDS (hematopoietic prostaglandin D synthase)
- GSTM1 (glutathione S-transferase mu 1)
- TP53 (tumor protein p53)
- EZH2 (enhancer of zeste 2 polycomb repressive complex 2 subunit)
- CYP1A1 (cytochrome P450 family 1 subfamily A member 1)
- CTNNB1 (catenin beta 1)
- CDKN1B (cyclin dependent kinase inhibitor 1B)
- TP73 (tumor protein p73)
- CDKN1A (cyclin dependent kinase inhibitor 1A)
- TLR4 (toll like receptor 4)
- ABO (ABO, alpha 1-3-N-acetylgalactosaminyltransferase and alpha 1-3-galactosyltransferase)
- RAD51 (RAD51 recombinase)
- IFNA1 (interferon alpha 1)
- GSTK1 (glutathione S-transferase kappa 1)
- MCM7 (minichromosome maintenance complex component 7)
- POSTN (periostin)
- TGFA (transforming growth factor alpha)
- SFRP1 (secreted frizzled related protein 1)
- PSCA (prostate stem cell antigen)
- ERBB2 (erb-b2 receptor tyrosine kinase 2)
- CDH1 (cadherin 1)
- COL1A2 (collagen type I alpha 2 chain)
- FUT3 (fucosyltransferase 3 (Lewis blood group))
- ERCC1 (ERCC excision repair 1, endonuclease non-catalytic subunit)
- CYP4F3 (cytochrome P450 family 4 subfamily F member 3)

Link: https://www.disgenet.org/browser/0/1/0/C3150911
